GO term: positive regulation of biomineral tissue development
Species: Mus musculus
Database: Gene Ontology annotations
Description: Any process that activates or increases the frequency, rate or extent of biomineral tissue development, the formation of hard tissues that consist mainly of inorganic compounds.
Identifier: GO:0070169
Parent terms: is a positive regulation of developmental process; is a regulation of biomineral tissue development
Regulates: positively regulates biomineral tissue development
Child terms with annotated genes: positive regulation of bone mineralization (50); positive regulation of tooth mineralization (8)
Aspect: biological process
Evidence codes: IEA electronic annotation; IMP mutant phenotype; ISO sequence orthology; ISS sequence or structural similarity

Genes annotated directly (5):
- Amtn (amelotin): involved in, IEA; ISO
- Atf4 (activating transcription factor 4): acts upstream of or within, IMP (occurs in aortic sinus) PMID:27812542
- Cebpb (CCAAT/enhancer binding protein beta): acts upstream of or within, ISO PMID:27812542
- Fbxo5 (F-box protein 5): involved in, ISS; IEA; ISO
- Odaph (odontogenesis associated phosphoprotein): involved in, IEA; ISO

Further genes annotated to more specific terms (55):
Actn3, Acvr1, Acvr2a, Acvr2b, Adgrv1, Adrb2, Alox5, Ano6, Asxl2, Atp2b1, Atraid, Bmp2, Bmp4, Bmp6, Bmp7, Bmpr1a, Bmpr1b, Bmpr2, Ccn1, Cd276, Cftr, Csf1r, Dspp, Enam, Fam20c,
Fbn2, Fgfr3, Fzd9, Gpm6b, Isg15, Kl, Ltf, Mef2c, Mia3, Nell1, Osr1, Osr2, P2rx7, Pkdcc, Ptger2, Pth, Ptn, Rxra, Rxrb, Slc20a2, Slc4a2, Slc8a1, Smad3, Tent5a, Tfap2a,
Tmem119, Vdr, Wnt10b, Wnt4, Wnt6
